# cholesterol ester hydrolysis involved in cholesterol transport

Organism: Homo sapiens
Source: Gene Ontology annotations
Aspect: biological process
Evidence codes: TAS traceable author statement

The cholesterol metabolic process in which cholesterol esters are hydrolyzed into free fatty acids and cholesterol in the lysosome that contributes to intracellular cholesterol transport.

Genes annotated directly (1):
- CES1 (carboxylesterase 1): involved in, TAS PMID:11015575

Identifier: GO:0090122
Parent terms: is a cholesterol metabolic process; part of vesicle-mediated cholesterol transport
